microRNA: mmu-miR-6981-5p
Species: Mus musculus
Database: DIANA-TarBase v9

Targets supported by HITS-CLIP (2):
Cbll1 Stat2
